Organism: Homo sapiens
Source: Human Phenotype Ontology gene annotations

Genes with this phenotype in their diseases (1):
- MNX1 (motor neuron and pancreas homeobox 1): Currarino syndrome (ORPHA:1552, occasional); Currarino triad (OMIM:176450)

Phenotype: Presacral teratoma
A type of sacrococcygeal teratoma located anterior to the sacrum and entirely inside the body (Altman type IV).
Identifier: HP:0009793
Synonyms: Altman type IV sacrococcygeal teratoma; Retrorectal teratoma
Parent terms: is a Sacrococcygeal teratoma
